Organism: Homo sapiens
Source: GenCC gene-disease validity submissions

Genes (2):
- FIG4 (FIG4 phosphoinositide 5-phosphatase): strong (autosomal recessive, Labcorp Genetics (formerly Invitae)) PMID:23623387; supportive (autosomal recessive, Orphanet) PMID:23623387; strong (autosomal recessive, G2P) PMID:2319578 PMID:7496176
- VAC14 (VAC14 component of PIKFYVE complex): supportive (autosomal recessive, Orphanet) PMID:28635952

Disease: Yunis-Varon syndrome
Identifier: MONDO:0008995
